Organism: Mus musculus
Source: miEAA, GO Annotations indirect mature

microRNAs (1):
- mmu-miR-471-5p

microRNA set: nephrogenic mesenchyme development (GO:0072076)
